Transcription factor: VAX2 (ventral anterior homeobox 2)
Species: Homo sapiens
Database: ChEA3 tissue library, osteoblast
Content: genes co-expressed with the factor in samples of this tissue

Co-expressed genes (300):
CCNE1, HYOU1, KCTD5, SLC38A12, UBASH3B, YKT6, FICD, RP11-73M18.2, ULBP2, PLEKHB2, DHDDS, HBEGF, REP15, SLC39A7, DNAJC5, PITRM1, WSB2, NACC1, KIF3C, E2F3, HSPA5, SLC35A2, CHMP7, TPD52L2, EIF4G1,
RP11-343C2.11, CAP1, CDR2L, ERCC2, SRPRA, ELOVL1, GRB2, KIAA1549L, MSN, RPSAP70, AC008522.1, NCS1, OTUB2, SPRYD3, TSLIG3A, SLC45A3, EARS2, MIER2, NAPA, SCAMP3, PMM2, CKAP4, MLLT11, SPOCD1, PIGS,
TEX261, PPP1R18, DPP3, B4GALT2, CD276, PDCD11, SRPRB, ARPC2, ITGA5, ENTPD3, SLC28A3, NKIRAS2, B4GALNT1, H3P6, ELOA, CHST10, OGFOD1, BX842568.2, SUPT6H, NRBP1, CALR, NFYA, LRRC59, FAM222A, IPO4,
SLC25A44, GATAD2A, YRDC, FAM3C2P, TMEM106A, TGIF2-RAB5IF, ERMN, PHF23, TOB2P1, RNF128, CTC-429P9.4, MAP2K3, KRT8P12, BRF2, NECAP1, SURF4, MIEF1, CCNJL, AP3D1, PCYT1A, RSU1, PUM3, YIF1B, MTCL3, DNAJC11,
TLCD3A, RRBP1, ZBED4, RNF4, LRP12, DOCK10, PIP4K2C, GAREM2, SLC27A4, MDH2, ARCN1, VASP, AC112497.1, SELPLG, PTPN1, POFUT1, SLC35C1, RHOQP2, SSR3, C2CD2L, SHANK3, NCLN, ITGB3, COX10, TMED9,
PDIA6, COPS7A, DAPK3, SELENOS, ARF4, YWHAG, SEC61A1, ANXA6, ZNF469, SRP54, SDAD1, ANKRD52, SNAPC2, PVR, ARF1, CFAP184, EPS15L1, FAM27E3, TPI1P2, SNX12, SH3KBP1, LRRC8E, PPIB, RAB7A, ATP5MF-PTCD1,
HGH1, CDC37, SEC23B, MRAS, C11orf24, WDR1, AP1B1, DNAAF8, ABC13-47488600E17.1, KRT79, ARPC4, ZNF215, MSTO1, PDCD1LG2, STC2, PRXL2B, MLEC, AP2M1, ATP8A2, MORC2, GORASP2, ASCC2, PPFIA3, ENTPD7, ACTR3,
CCDC43, SH3BP5L, CAPZB, COPG1, LRRFIP1P1, CREB3L1, MON1A, TUBB3, BLOC1S3, RP11-466H18.1, GNA11, RP11-529K1.3, SCAMP2, AGK, ARHGAP1, SLC25A1P5, PAPSS2, TAX1BP3, BET1L, PLPPR2, RPL23AP53, SLC52A2, KCTD10, SPRING1, SCFD2,
FASTKD5, TMEM214, HM13, TMED7-TICAM2, C8orf48, SLC16A13, MAGED1, ZNF777, R3HDM4, TBL2, TPRG1L, RTL9, ALDH1A3, RP3-342P20.2, TAL2, M6PR, CD93, CENPBD1P, TTC4, TAFA5, RP11-163O19.8, WDR4, XXYLT1, UBE2QL1, MFSD2A,
AC009950.1, PACSIN2, PHOSPHO1, PJA1, B4GALT3, ADAM19, FNTB, NSF, COPB2, KDELR3, SLC20A2, IKBKG, GNAI2, PIGW, ATOSB, BCAR3, FMNL3, FNDC10, UBE3C, AP000275.65, HNRNPCP1, EXT1, QSOX2, PAPOLB, B4GALT6,
POLR3A, SND1, KLHL18, CNDP2, PLOD3, MED14, PREB, TAGLN, OSTF1, RP11-512M8.5, GLIPR1, SLC25A15, ABCF2, MYBBP1A, FTSJ1, KRTAP2-3, LRRC8A, CTD-2616J11.11, CEP170, VARS1, CDH2, RHOC, PPRC1, DESI1, POP1,
CFL1, ISG20L2, PNMA6A, PODXL2, HK1, U47924.6, SPRYD7, POLR1G, RGMB, CDR1, RINT1, POU4F3, AGFG2, PCNPP1, AC006116.27, CFAP157, SLC25A20, DNAJB11, XPO6, SPRED3, DDX21, RAI1, RPL35P2, SPDYE3, PTCHD3P1
